Organism: Homo sapiens
Source: MSigDB 2026.2.Hs, GO biological process

Members (46):
LHB, HSD3B2, DGKQ, DKK3, CYP21A2, HSD17B2, AKR1B1, CYP17A1, HSD17B12, HSD17B3, CYP11B2, MED1, FSHB, HSD17B1, CLCN2, EGR1, TSPO, BMP5, ADM, SCP2, HSD3B1, HSD17B11, AKR1B15, HSD17B8, CYP19A1,
RDH8, BMP6, POMC, REST, SERPINA6, NR5A2, CACNA1H, HSD17B7, CYP11B1, BMP2, STAR, SRD5A2, DHRS11, H6PD, WNT4, SRD5A1, DAB2, HSD17B6, SRD5A3, CYP11A1, MC2R

Set: GOBP_STEROID_HORMONE_BIOSYNTHETIC_PROCESS
steroid hormone biosynthetic process
Exact source: GO:0120178
